Organism: Homo sapiens
Source: ChEA3 tissue library, colon
Content: genes co-expressed with the factor in samples of this tissue

Co-expressed genes (300):
CTD-2554C21.1, H3-7, RP1-313L4.4, RP11-51L5.7, FOXO6, RP11-174O3.3, KCTD7, RPS10P3, PROCA1, HOXB4, RP5-892F13.2, SEPHS1P6, MC5R, THUMPD3P1, RP11-130L8.3, RP11-566K19.5, CNOT6LP1, OR6R2P, BANF1P3, THAP8, RPL21, EEF1A1P31, SNX25P1, SHMT1P1, SYCE2,
BLZF2P, CTD-2158P22.1, AC078899.1, RP11-270C12.3, GDF10, RPL6P27, KCNA2, NPAS4, LURAP1, NF1P9, RP11-231C18.3, AC069368.3, CTC-359D24.3, ZNF274, FCRLB, SUMO4, KCNAB1, GPX1P2, TEX101, C19orf44, NPM1P29, RPS7P11, FOXD3, SETP5, GNAQP1,
TRO, SLC2A3P4, ADHFE1, MAP3K14, HSPB7, RSL24D1P1, ADRB2, BLTP3A, RP11-446E9.1, BRD7P4, RNASE10, RP11-541E12.1, HIGD2B, SUPT20HL2, RPL23A, MTHFR, SEMA6C, FAM120A2P, AC002310.11, RPS7P1, RPL37AP1, AC037459.4, SPMAP2L, PCDHB10, AL049829.1,
EIF4BP9, C8orf58, HAPLN2, STON1-GTF2A1L, LINC02693, TUBE1, RFESD, NKAPL, ZNF324B, CIMIP2B, COL8A2, U91328.2, KLF15, PMS2P2, RP11-89K11.1, RP11-492D6.3, TRIM58, SNHG33, FAM27E3, ZNF528, SDR42E2, MDGA1, STAG3L1, EMILIN3, EEF1A1P6,
CORO6, SNAP47, TCEANC, SRL, UBAP2, ZNF449, RBM14-RBM4, SUGT1P1, SOX15, FSD2, HNRNPDLP3, RP11-478L17.1, AP000457.2, RP3-433G13.1, RP11-5K16.3, KRTAP20-4, RP1-37N7.7, RP11-275O4.4, RP11-397K18.1, RP11-510D21.2, RP11-528M18.3, RP5-824H1.1, RPS29P13, CTC-258N23.3, GU182354.5,
TRMT112P5, CLUHP2, RCC2P2, RP11-368M16.8, FAM90A21P, AC006335.10, AC007274.2, LINC03052, RBMY3AP, RP11-473E1.1, AC009161.1, RPL37P21, RP11-213L8.1, RP11-552E4.4, RP11-726G23.6, RP11-790L1.3, SNRPFP3, CTD-2537L20.1, TAAR7P, RP11-536P16.8, RP11-598F17.2, RP3-380C13.2, RP11-241N4.2, H2ACP1, RP13-146A14.1,
RP4-655L22.5, GS1-115M3.4, RP13-177J6.1, RP13-177J6.2, RP6-166C19.22, AB019438.66, AC004866.1, AC005042.1, AC005176.1, AC005176.3, AC006133.3, AC006499.9, AC007274.5, AC007322.5, AC008622.1, AC008641.1, AC009121.1, AC010154.2, AC010518.3, AC011380.1, AC012363.1, AC015818.6, AC016734.1, AC018902.1, AC022210.1,
AC023274.4, AC026449.1, AC055866.1, AC063956.1, AC063956.2, AC069157.1, AC069499.1, AC073130.2, AC097463.2, AC098784.1, AC104581.1, AC105009.1, AC137675.1, AF196972.10, AL049872.1, AL135842.1, AL138751.1, AL158839.1, AL162426.1, AL356135.1, AP000350.8, AP001888.1, BTG4P1, CDY12P, CDY13P,
CDY15P, CDY8P, CH17-184J24.2, CH17-184J24.3, CH17-184J24.4, CH17-184J24.5, CH17-220P3.1, CH17-220P3.2, CH17-220P3.3, CH17-223I5.7, CR759815.1, CR847794.1, CT476828.1, CT476828.10, CT476828.12, CT476828.13, CT476828.14, CT476828.15, CT476828.16, CT476828.17, CT476828.18, CT476828.19, CT476828.2, CT476828.23, CT476828.24,
CT476828.25, CT476828.3, CT476828.4, CT476828.6, CT476828.7, CT476828.8, CT476828.9, CTA-125H2.3, CTD-2057D4.2, CTD-2151L9.2, CTD-2194M22.1, CTD-2526L21.2, CTD-3093M3.1, CYP3A137P, CYP3A54P, DEFB105B, DEFB113, DNAJC19P2, FAM90A22, GNG5P1, GPM6BP1, GPM6BP2, GPM6BP3, GU182338.2, GU182339.6,
GU182343.5, GU182351.11, GU182354.3, GU182358.3, HLA-DQB3, HLA-N, HPRT1P3, HSFY7P, HSFY8P, IGHD1-1, IGHD1-14, IGHD1-20, IGHD1-26, IGHD1-7, IGHD1OR15-1A, IGHD1OR15-1B, IGHD2-21, IGHD2OR15-2A, IGHD2OR15-2B, IGHD3OR15-3A, IGHD3OR15-3B, IGHD4-11, IGHD4-17, IGHD4-23, IGHD4-4,
IGHD4OR15-4A, IGHD4OR15-4B, IGHD5-12, IGHD5-18, IGHD5-24, IGHD5-5, IGHD5OR15-5A, IGHD5OR15-5B, IGHD6-13, IGHD6-19, IGHD6-25, IGHD6-6, IGHD7-27, IGHV1OR16-2, IGHVII-1-1, IGHVII-15-1, IGHVII-46-1, IGHVII-49-1, IGHVII-62-1, IGHVII-67-1, IGHVIII-22-2, IGHVIII-25-1, IGHVIII-26-1, IGHVIII-5-2, IGHVIII-67-2

Transcription factor: ZNF728 (zinc finger protein 728)
